Relations of Homo sapiens MFAP1 in curated interaction databases, through Pathway Commons

MFAP1 interacts with ACTC1 (BioGRID) [PMID 30890647]; AFF1 (BioGRID) [PMID 35831314]; ALKBH8 (IntAct/BioGRID) [PMID 32296183]; AMOTL2 (IntAct/BioGRID) [PMID 25416956, 32296183]; ANLN (BioGRID) [PMID 31586073]; AP2M1 (IntAct/BioGRID) [PMID 32296183]; AP3B1 (IntAct/BioGRID) [PMID 27173435]; APEX1 (BioGRID) [PMID 34079125]; ATF1 (BioGRID) [PMID 35271311]; ATF2 (BIND) [PMID 15546613]; ATRX (IntAct/BioGRID) [PMID 27173435]; ATXN2L (BioGRID) [PMID 24981860]; BARD1 (BioGRID) [PMID 22990118]; BEND7 (IntAct/BioGRID) [PMID 25416956, 32296183]; BICD2 (IntAct/BioGRID) [PMID 30021884, 32296183]; BLZF1 (IntAct) [PMID 32296183]; BMI1 (IntAct) [PMID 34316702]; BRD3 (BioGRID) [PMID 31753913]; BRD4 (BioGRID) [PMID 31239290, 32416067]; C1orf35 (BioGRID) [PMID 24981860]; CARD9 (IntAct/BioGRID) [PMID 25416956, 32296183]; CBX3 (BioGRID) [PMID 34079125]; CBX4 (BioGRID) [PMID 24981860]; CCDC102B (IntAct/BioGRID) [PMID 32296183]; CCDC136 (IntAct) [PMID 30886144].
MFAP1 interacts with CCDC33 (BioGRID) [PMID 32296183]; CCDC57 (IntAct/BioGRID) [PMID 25416956]; CCNF (BioGRID) [PMID 33729478]; CCNL1 (BioGRID) [PMID 24981860]; CCNT1 (IntAct/BioGRID) [PMID 24981860]; CD2BP2 (BioGRID) [PMID 28561026, 35271311]; CDC14B (IntAct/BioGRID) [PMID 32296183]; CDCA7L (IntAct/BioGRID) [PMID 25416956]; CDK11B (BioGRID) [PMID 24981860]; CDK2 (BioGRID) [PMID 21319273]; CDK8 (IntAct/BioGRID) [PMID 29568061]; CDK9 (BioGRID) [PMID 24981860]; CEP55 (IntAct/BioGRID) [PMID 25416956, 32296183]; CEP57L1 (IntAct/BioGRID) [PMID 25416956]; CEP70 (IntAct/BioGRID) [PMID 25416956, 32296183]; CEP76 (IntAct/BioGRID) [PMID 32296183]; CHD4 (BioGRID) [PMID 28977666]; CIT (BioGRID) [PMID 31586073]; COG6 (IntAct/BioGRID) [PMID 32296183]; COIL (IntAct/BioGRID) [PMID 25416956, 34079125]; CPSF6 (BioGRID) [PMID 24981860, 35271311]; CPSF7 (BioGRID) [PMID 24981860]; CREB1 (BIND) [PMID 15688015]; CSNK1D (BioGRID) [PMID 24981860]; CSNK2A1 (IntAct/BioGRID) [PMID 22113938].
MFAP1 interacts with CTBP2 (BioGRID) [PMID 30585266]; CTTN (BioGRID) [PMID 24981860]; DCAF1 (BioGRID) [PMID 35831314]; DCPS (BioGRID) [PMID 29478914]; DDX20 (IntAct/BioGRID) [PMID 27173435]; DDX23 (BioGRID) [PMID 34079125]; DDX41 (IntAct) [PMID 25920683]; DDX42 (BioGRID) [PMID 24981860]; DDX56 (BioGRID) [PMID 24981860]; DHX38 (IntAct/BioGRID) [PMID 22365833]; DHX40 (BioGRID) [PMID 34079125]; DHX8 (IntAct/BioGRID) [PMID 22365833, 34079125]; DNAJC8 (BioGRID) [PMID 33957083]; DNTTIP1 (IntAct/BioGRID) [PMID 32296183]; DYRK1A (BioGRID) [PMID 24981860]; E2F1 (BIND) [PMID 11799066, 11799067, 12629508]; E2F4 (BIND) [PMID 11799066, 11799067, 15525513, 15782160]; EAF1 (IntAct/BioGRID) [PMID 27173435, 35831314]; ECT2 (BioGRID) [PMID 31586073]; EGFR (BioGRID) [PMID 28065597]; EIF2AK1 (IntAct/BioGRID) [PMID 27173435]; EIF2B2 (BioGRID) [PMID 35831314]; EIF4A3 (BioGRID) [PMID 29395067]; ELL (BioGRID) [PMID 35831314]; EP300 (BioGRID) [PMID 33742100].
MFAP1 interacts with EPB41L2 (BioGRID) [PMID 24981860]; EPHA4 (IntAct) [PMID 31413325]; ESF1 (BioGRID) [PMID 35831314]; ESR2 (BioGRID) [PMID 29509190]; EWSR1 (BioGRID) [PMID 24999758]; FAM76A (BioGRID) [PMID 24981860]; FAM76B (BioGRID) [PMID 24981860]; FAM9B (IntAct/BioGRID) [PMID 25416956]; FCHSD2 (IntAct) [PMID 32296183]; FIP1L1 (BioGRID) [PMID 24981860]; FRA10AC1 (IntAct/BioGRID) [PMID 22365833]; FUS (BioGRID) [PMID 35271311]; FXR1 (IntAct/BioGRID) [PMID 32296183]; FXR2 (IntAct/BioGRID) [PMID 25416956, 32296183]; G3BP1 (BioGRID) [PMID 26777405]; GAS8 (IntAct/BioGRID) [PMID 32296183]; GKAP1 (IntAct/BioGRID) [PMID 25416956]; GMCL1 (IntAct) [PMID 32296183]; GNL2 (BioGRID) [PMID 33961781]; GOLGA2 (IntAct/BioGRID) [PMID 25416956, 32296183]; GOLGA6L9 (IntAct/BioGRID) [PMID 32296183]; GPATCH4 (BioGRID) [PMID 24981860]; GPRASP3 (IntAct/BioGRID) [PMID 32296183]; GRIPAP1 (IntAct/BioGRID) [PMID 32296183]; H1-4 (IntAct/BioGRID) [PMID 30021884].
MFAP1 interacts with H1-5 (IntAct/BioGRID) [PMID 30021884]; H4C1 (BioGRID) [PMID 30804502]; H4C11 (BioGRID) [PMID 30804502]; H4C12 (BioGRID) [PMID 30804502]; H4C13 (BioGRID) [PMID 30804502]; H4C14 (BioGRID) [PMID 30804502]; H4C15 (BioGRID) [PMID 30804502]; H4C16 (BioGRID) [PMID 30804502]; H4C2 (BioGRID) [PMID 30804502]; H4C3 (BioGRID) [PMID 30804502]; H4C4 (BioGRID) [PMID 30804502]; H4C5 (BioGRID) [PMID 30804502]; H4C6 (BioGRID) [PMID 30804502]; H4C8 (BioGRID) [PMID 30804502]; H4C9 (BioGRID) [PMID 30804502]; HMBOX1 (IntAct/BioGRID) [PMID 25416956, 32296183]; HNF4A (BIND) [PMID 14988562]; HOMER3 (IntAct/BioGRID) [PMID 32296183]; HOOK2 (IntAct/BioGRID) [PMID 32296183]; HSF2BP (IntAct/BioGRID) [PMID 32296183]; HSPB1 (IntAct/BioGRID) [PMID 22365833]; HTRA2 (IntAct/BioGRID) [PMID 31617661]; HULC (BioGRID) [PMID 32572027]; IFI27L1 (BioGRID) [PMID 33961781]; IK (IntAct/BioGRID) [PMID 22365833].
MFAP1 interacts with JMJD6 (BioGRID) [PMID 21555454]; JUN (BIND/IntAct) [PMID 15546613, 15688015, 25609649]; JUND (BIND) [PMID 15688015]; KATNBL1 (IntAct/BioGRID) [PMID 25416956, 30886144, 32296183]; KIF14 (BioGRID) [PMID 31586073]; KIF20A (BioGRID) [PMID 31586073]; KIFC3 (IntAct/BioGRID) [PMID 25416956, 32296183]; KLF16 (IntAct/BioGRID) [PMID 35140242]; KLHL2 (IntAct/BioGRID) [PMID 32296183]; KRT40 (IntAct/BioGRID) [PMID 25416956]; L3MBTL3 (IntAct/BioGRID) [PMID 32296183]; LDOC1 (IntAct/BioGRID) [PMID 25416956, 32296183]; LMNA (IntAct/BioGRID) [PMID 24623722, 29568061]; LMNB2 (IntAct/BioGRID) [PMID 32296183]; LRPAP1 (BioGRID) [PMID 24981860]; LYN (BioGRID) [PMID 34079125]; LZTS1 (IntAct/BioGRID) [PMID 32296183]; MAD1L1 (IntAct/BioGRID) [PMID 25416956, 32296183]; MAPT (IntAct) [PMID 35063084]; MAX (BIND) [PMID 12808131]; MCRS1 (IntAct/BioGRID) [PMID 32296183]; MECP2 (BioGRID) [PMID 24981860]; MEN1 (BioGRID) [PMID 35850772]; MEPCE (BioGRID) [PMID 24981860, 29845934]; METTL17 (BioGRID) [PMID 24981860].
MFAP1 interacts with MIB1 (BioGRID) [PMID 31462741]; MID2 (IntAct/BioGRID) [PMID 25416956, 32296183]; MIPOL1 (IntAct/BioGRID) [PMID 25416956]; MMGT1 (IntAct/BioGRID) [PMID 26496610]; MRPL16 (BioGRID) [PMID 35831314]; MTUS2 (IntAct/BioGRID) [PMID 25416956]; MYC (BIND/BioGRID) [PMID 12808131, 29467282, 30415952, 35013218]; MYCN (BioGRID) [PMID 35013218]; NAF1 (IntAct/BioGRID) [PMID 27173435]; NCBP2 (IntAct) [PMID 32960270]; NCBP3 (IntAct) [PMID 32960270]; NDC80 (IntAct/BioGRID) [PMID 25416956]; NGDN (IntAct/BioGRID) [PMID 32296183]; NIFK (BioGRID) [PMID 34079125]; NOLC1 (IntAct/BioGRID) [PMID 27173435]; NOP56 (BioGRID) [PMID 34079125]; NR2C2 (BioGRID) [PMID 30463901]; NSRP1 (BioGRID) [PMID 24981860]; NTRK1 (BioGRID) [PMID 25921289]; NUDT21 (BioGRID) [PMID 24981860]; NUFIP2 (BioGRID) [PMID 24981860]; NUP50 (BioGRID) [PMID 34079125]; NUPR1 (BioGRID) [PMID 32780723]; OBSL1 (BioGRID) [PMID 24711643]; ODF2 (IntAct) [PMID 35709258].
MFAP1 interacts with OGT (BioGRID) [PMID 32994395]; OLIG3 (IntAct/BioGRID) [PMID 32296183]; PARP1 (BioGRID) [PMID 34079125]; PAX6 (IntAct/BioGRID) [PMID 32296183]; PEA15 (BioGRID) [PMID 33961781]; PHC2 (IntAct/BioGRID) [PMID 25416956]; PHLPP1 (BioGRID) [PMID 33397691]; PIBF1 (BioGRID) [PMID 32296183]; PIH1D1 (IntAct/BioGRID) [PMID 32296183]; PINX1 (IntAct) [PMID 32296183]; PLEKHF2 (IntAct/BioGRID) [PMID 32296183]; POLD1 (IntAct/BioGRID) [PMID 27173435]; POLR1E (BioGRID) [PMID 34079125]; POLR1G (BioGRID) [PMID 34079125]; POLR2A (BIND) [PMID 15899964]; POP1 (BioGRID) [PMID 24981860]; PPIL4 (BioGRID) [PMID 24981860]; PPP1R10 (BioGRID) [PMID 24981860]; PRP4K (BioGRID) [PMID 24981860, 35271311]; PRPF3 (IntAct/BioGRID) [PMID 22365833]; PRPF38A (IntAct/BioGRID) [PMID 24981860, 26186194, 26344197, 27173435, 28514442, 33961781]; PRPF40A (BioGRID) [PMID 24981860]; PRPF40B (BioGRID) [PMID 22939629]; PSENEN (BioGRID) [PMID 33961781]; PSPC1 (BioGRID) [PMID 24981860].
MFAP1 interacts with QPCT (BioGRID) [PMID 24981860]; RAD18 (BioGRID) [PMID 31076518]; RAF1 (BioGRID) [PMID 36244648]; RBL2 (BIND) [PMID 15525513]; RBM14 (IntAct/BioGRID) [PMID 27173435]; RBM17 (BioGRID) [PMID 35271311]; RBM25 (BioGRID) [PMID 24981860]; RBM39 (BioGRID) [PMID 28302793, 35271311]; RBM42 (BioGRID) [PMID 35271311]; RBM6 (BioGRID) [PMID 35271311]; RBM8A (BioGRID) [PMID 35271311]; RNF113A (BioGRID) [PMID 35819319]; RNF2 (BioGRID) [PMID 24457600]; RPL31 (BioGRID) [PMID 34079125]; RPL37 (BioGRID) [PMID 22939629]; RPS19 (BioGRID) [PMID 24981860]; RPS24 (BioGRID) [PMID 34079125]; RPS6 (BioGRID) [PMID 34079125]; SART1 (IntAct/BioGRID) [PMID 22365833, 24981860]; SF3A1 (BioGRID) [PMID 35271311]; SF3A2 (BioGRID) [PMID 35271311]; SF3B1 (BioGRID) [PMID 31390568, 35271311]; SLC25A41 (BioGRID) [PMID 26186194]; SLC6A15 (BioGRID) [PMID 35271311]; SLX4 (BioGRID) [PMID 37071664].
MFAP1 interacts with SMC5 (IntAct) [PMID 36373674]; SMU1 (IntAct/BioGRID) [PMID 22365833, 29507117]; SNIP1 (IntAct/BioGRID) [PMID 22365833, 24981860, 30404004, 32296183]; SNRPA (BioGRID) [PMID 35271311]; SNRPB (BioGRID) [PMID 35271311]; SNRPB2 (BioGRID) [PMID 35271311]; SNRPC (BioGRID) [PMID 35271311]; SNRPF (BioGRID) [PMID 35271311]; SNW1 (IntAct/BioGRID) [PMID 22365833]; SOX2 (IntAct/BioGRID) [PMID 23667531]; SP100 (IntAct/BioGRID) [PMID 24981860]; SRPK1 (IntAct/BioGRID) [PMID 32707033]; SRPK2 (IntAct/BioGRID) [PMID 32707033]; SRPK3 (IntAct/BioGRID) [PMID 32707033]; SSX2IP (IntAct/BioGRID) [PMID 25416956]; STAC3 (IntAct/BioGRID) [PMID 32296183]; STX11 (IntAct/BioGRID) [PMID 25416956]; SUZ12 (BioGRID) [PMID 24457600]; TACO1 (BioGRID) [PMID 24981860]; TADA2A (IntAct/BioGRID) [PMID 25416956]; TAF1 (BIND) [PMID 15899964, 15988478]; TAF15 (BioGRID) [PMID 29884807]; TAF2 (BioGRID) [PMID 24981860]; TBK1 (BioGRID) [PMID 37506885]; TCP10L (IntAct/BioGRID) [PMID 32296183].
MFAP1 interacts with TEPSIN (IntAct/BioGRID) [PMID 32296183]; TERF2IP (BioGRID) [PMID 34079125]; TFIP11 (IntAct/BioGRID) [PMID 30886144, 32296183]; THAP1 (IntAct/BioGRID) [PMID 32296183]; THOC1 (BioGRID) [PMID 31390568]; TLE5 (IntAct/BioGRID) [PMID 25416956, 32296183]; TMEM14B (BioGRID) [PMID 33961781]; TNNI1 (IntAct) [PMID 32296183]; TNPO3 (BioGRID) [PMID 35271311]; TOP1 (BioGRID) [PMID 24981860, 35271311]; TOX4 (BioGRID) [PMID 24981860]; TRAF2 (IntAct/BioGRID) [PMID 32296183]; TRIM24 (BioGRID) [PMID 31753913]; TRIM41 (IntAct/BioGRID) [PMID 32296183]; TRIM42 (IntAct/BioGRID) [PMID 25416956]; TRIM54 (IntAct/BioGRID) [PMID 25416956, 32296183]; TRIM67 (BioGRID) [PMID 36215168]; TSSC4 (BioGRID) [PMID 28561026]; TTC23 (IntAct) [PMID 32296183]; U2AF1 (IntAct/BioGRID) [PMID 22365833]; U2SURP (BioGRID) [PMID 22939629]; UBL5 (IntAct) [PMID 25092792]; UFL1 (BioGRID) [PMID 32807901]; UTP4 (BioGRID) [PMID 34079125]; VPS52 (IntAct/BioGRID) [PMID 25416956, 32296183].
MFAP1 interacts with WDR82 (BioGRID) [PMID 24981860]; XPO1 (BioGRID) [PMID 26673895]; XRCC6 (BioGRID) [PMID 30585729]; YIPF4 (BioGRID) [PMID 35831314]; YWHAG (IntAct/BioGRID/HPRD) [PMID 15324660, 17353931]; YY1 (BioGRID) [PMID 24981860]; ZBTB1 (IntAct/BioGRID) [PMID 32296183]; ZBTB14 (IntAct/BioGRID) [PMID 25416956]; ZBTB8A (IntAct/BioGRID) [PMID 25416956]; ZC3H18 (BioGRID) [PMID 29298432]; ZFP1 (IntAct/BioGRID) [PMID 32296183]; ZFP41 (IntAct/BioGRID) [PMID 32296183]; ZFP64 (IntAct/BioGRID) [PMID 25416956]; ZNF134 (IntAct) [PMID 32296183]; ZNF212 (IntAct) [PMID 32296183]; ZNF330 (BioGRID) [PMID 34079125]; ZNF398 (IntAct/BioGRID) [PMID 25416956, 31515488, 32296183]; ZNF41 (IntAct/BioGRID) [PMID 32296183]; ZNF428 (BioGRID) [PMID 35831314]; ZNF558 (IntAct/BioGRID) [PMID 32296183]; ZNF620 (IntAct/BioGRID) [PMID 32296183]; ZNF71 (IntAct/BioGRID) [PMID 32296183]; ZNF76 (IntAct/BioGRID) [PMID 32296183]; ZRANB1 (IntAct/BioGRID) [PMID 32296183, 35944360]; ZRSR2P1 (IntAct) [PMID 32296183].
MFAP1 is in a complex with ACIN1 (CORUM) [PMID 12226669]; ALYREF (CORUM) [PMID 12226669]; AQR (CORUM) [PMID 12226669]; BCAS2 (CORUM) [PMID 12226669]; BUD13 (CORUM) [PMID 12226669]; BUD31 (CORUM) [PMID 12226669]; CACTIN (CORUM) [PMID 12226669]; CD2BP2 (CORUM) [PMID 12226669]; CDC40 (CORUM) [PMID 12226669]; CDC5L (CORUM) [PMID 12226669]; CDK12 (CORUM) [PMID 12226669]; CFAP20 (CORUM) [PMID 12226669]; CIRBP (CORUM) [PMID 12226669]; CPSF6 (CORUM) [PMID 12226669]; CRNKL1 (CORUM) [PMID 12226669]; CTNNBL1 (CORUM) [PMID 12226669]; CWC15 (CORUM) [PMID 12226669]; CWC22 (CORUM) [PMID 12226669]; DDX17 (CORUM) [PMID 12226669]; DDX23 (CORUM) [PMID 12226669]; DDX39B (CORUM) [PMID 12226669]; DDX3X (CORUM) [PMID 12226669]; DDX41 (CORUM) [PMID 12226669]; DDX46 (CORUM) [PMID 12226669]; DDX5 (CORUM) [PMID 12226669].
MFAP1 is in a complex with DHX15 (CORUM) [PMID 12226669]; DHX16 (CORUM) [PMID 12226669]; DHX38 (CORUM) [PMID 12226669]; DHX8 (CORUM) [PMID 12226669]; DHX9 (CORUM) [PMID 12226669]; DNAJC8 (CORUM) [PMID 12226669]; EFTUD2 (CORUM) [PMID 12226669]; EIF4A3 (CORUM) [PMID 12226669]; ESS2 (CORUM) [PMID 12226669]; HTATSF1 (CORUM) [PMID 12226669]; IGF2BP3 (CORUM) [PMID 12226669]; IK (CORUM) [PMID 12226669]; ISY1 (CORUM) [PMID 12226669]; LSM2 (CORUM) [PMID 12226669]; LSM3 (CORUM) [PMID 12226669]; LSM4 (CORUM) [PMID 12226669]; LSM6 (CORUM) [PMID 12226669]; LSM7 (CORUM) [PMID 12226669]; LUC7L3 (CORUM) [PMID 12226669]; MAGOH (CORUM) [PMID 12226669]; MOV10 (CORUM) [PMID 12226669]; MTREX (CORUM) [PMID 12226669]; NCBP1 (CORUM) [PMID 12226669]; NCBP2 (CORUM) [PMID 12226669]; NUDT21 (CORUM) [PMID 12226669].
MFAP1 is in a complex with PABPC1 (CORUM) [PMID 12226669]; PAXBP1 (CORUM) [PMID 12226669]; PLRG1 (CORUM) [PMID 12226669]; PPIE (CORUM) [PMID 12226669]; PPIH (CORUM) [PMID 12226669]; PPIL1 (CORUM) [PMID 12226669]; PPIL2 (CORUM) [PMID 12226669]; PPIL3 (CORUM) [PMID 12226669]; PPM1G (CORUM) [PMID 12226669]; PPWD1 (CORUM) [PMID 12226669]; PRP4K (CORUM) [PMID 12226669]; PRPF18 (CORUM) [PMID 12226669]; PRPF19 (CORUM) [PMID 12226669]; PRPF3 (CORUM) [PMID 12226669]; PRPF31 (CORUM) [PMID 12226669]; PRPF4 (CORUM) [PMID 12226669]; PRPF40A (CORUM) [PMID 12226669]; PRPF6 (CORUM) [PMID 12226669]; PRPF8 (CORUM) [PMID 12226669]; PUF60 (CORUM) [PMID 12226669]; RBM15 (CORUM) [PMID 12226669]; RBM17 (CORUM) [PMID 12226669]; RBM22 (CORUM) [PMID 12226669]; RBM25 (CORUM) [PMID 12226669]; RBM39 (CORUM) [PMID 12226669].
MFAP1 is in a complex with RBM8A (CORUM) [PMID 12226669]; RNPS1 (CORUM) [PMID 12226669]; SART1 (CORUM) [PMID 12226669]; SF1 (CORUM) [PMID 12226669]; SF3A1 (CORUM) [PMID 12226669]; SF3A2 (CORUM) [PMID 12226669]; SF3A3 (CORUM) [PMID 12226669]; SF3B1 (CORUM) [PMID 12226669]; SF3B2 (CORUM) [PMID 12226669]; SF3B3 (CORUM) [PMID 12226669]; SF3B4 (CORUM) [PMID 12226669]; SF3B6 (CORUM) [PMID 12226669]; SLU7 (CORUM) [PMID 12226669]; SMNDC1 (CORUM) [PMID 12226669]; SMU1 (CORUM) [PMID 12226669]; SNRNP200 (CORUM) [PMID 12226669]; SNRNP27 (CORUM) [PMID 12226669]; SNRNP40 (CORUM) [PMID 12226669]; SNRNP70 (CORUM) [PMID 12226669]; SNRPA (CORUM) [PMID 12226669]; SNRPA1 (CORUM) [PMID 12226669]; SNRPB (CORUM) [PMID 12226669]; SNRPB2 (CORUM) [PMID 12226669]; SNRPC (CORUM) [PMID 12226669]; SNRPD1 (CORUM) [PMID 12226669].
MFAP1 is in a complex with SNRPD2 (CORUM) [PMID 12226669]; SNRPD3 (CORUM) [PMID 12226669]; SNRPE (CORUM) [PMID 12226669]; SNRPF (CORUM) [PMID 12226669]; SNRPG (CORUM) [PMID 12226669]; SNU13 (CORUM) [PMID 12226669]; SNW1 (CORUM) [PMID 12226669]; SPEN (CORUM) [PMID 12226669]; SRRM1 (CORUM) [PMID 12226669]; SRRM2 (CORUM) [PMID 12226669]; SRRT (CORUM) [PMID 12226669]; SRSF1 (CORUM) [PMID 12226669]; SRSF11 (CORUM) [PMID 12226669]; SRSF2 (CORUM) [PMID 12226669]; SRSF3 (CORUM) [PMID 12226669]; SRSF4 (CORUM) [PMID 12226669]; SRSF5 (CORUM) [PMID 12226669]; SRSF6 (CORUM) [PMID 12226669]; SRSF7 (CORUM) [PMID 12226669]; SRSF9 (CORUM) [PMID 12226669]; SYF2 (CORUM) [PMID 12226669]; TCERG1 (CORUM) [PMID 12226669]; TFIP11 (CORUM) [PMID 12226669]; THOC1 (CORUM) [PMID 12226669]; THOC2 (CORUM) [PMID 12226669].
MFAP1 is in a complex with THOC3 (CORUM) [PMID 12226669]; THOC5 (CORUM) [PMID 12226669]; THOC6 (CORUM) [PMID 12226669]; THOC7 (CORUM) [PMID 12226669]; TRA2B (CORUM) [PMID 12226669]; TRIR (CORUM) [PMID 12226669]; TXNL4A (CORUM) [PMID 12226669]; U2AF1 (CORUM) [PMID 12226669]; U2AF2 (CORUM) [PMID 12226669]; U2SURP (CORUM) [PMID 12226669]; USP39 (CORUM) [PMID 12226669]; VIRMA (CORUM) [PMID 12226669]; WBP11 (CORUM) [PMID 12226669]; WTAP (CORUM) [PMID 12226669]; XAB2 (CORUM) [PMID 12226669]; ZNF207 (CORUM) [PMID 12226669].